Organism: Xenopus tropicalis
Source: Gene Ontology annotations
Aspect: biological process
Evidence codes: IBA biological aspect of ancestor; IEA electronic annotation

Genes annotated directly (1):
- ddo (D-aspartate oxidase): acts upstream of or within, IEA | involved in, IBA

Further genes annotated to more specific terms (1):
- dao (D-amino-acid oxidase)

GO term: D-amino acid catabolic process
The chemical reactions and pathways resulting in the breakdown of D-amino acids, the D-enantiomers of amino acids.
Identifier: GO:0019478
Synonyms: D-amino acid breakdown; D-amino acid catabolism; D-amino acid degradation
Parent terms: is a amino acid catabolic process; is a non-proteinogenic amino acid catabolic process
Child terms with annotated genes: D-serine catabolic process (1); D-alanine catabolic process (1)
